positive regulation of neuron migration (GO:2001224)
Caenorhabditis elegans, WormEnrichr library GO Biological Process 2018

Set type: genes annotated to a Gene Ontology biological process

Genes (10):
- cfz-2 (Frizzled-2)
- cwn-1 (Protein Wnt-1)
- cwn-2 (Protein Wnt-2)
- egl-20 (Protein Wnt)
- lin-17 (Frizzled-4)
- lin-18 (Inactive tyrosine-protein kinase RYK)
- lin-44 (Abnormal cell lineage protein 44)
- mig-1 (Frizzled-4)
- mom-2 (Protein mom-2)
- mom-5 (Protein mom-5)
